positive regulation of opsonization
Mus musculus, Gene Ontology annotations

Any process that activates or increases the frequency, rate or extent of opsonization.

Identifier: GO:1903028
Synonyms: up regulation of opsonization; up-regulation of opsonization; upregulation of opsonization
Parent terms: is a positive regulation of immune effector process; is a positive regulation of phagocytosis; is a regulation of opsonization
Regulates: positively regulates opsonization
Aspect: biological process
Evidence codes: IEA electronic annotation; IMP mutant phenotype; ISO sequence orthology; NAS non-traceable author statement

Genes annotated directly (6):
- Myo18a (myosin XVIIIA): involved in, IMP PMID:21123169; ISO
- Pla2g5 (phospholipase A2, group V): involved in, IMP PMID:19342668
- Colec10 (collectin sub-family member 10): involved in, IEA; ISO
- Cfp (complement factor properdin): involved in, NAS PMID:23901101
- Fcnb (ficolin B): involved in, IEA
- Mbl2 (mannose-binding lectin (protein C) 2): involved in, IEA; ISO

Genes annotated directly: involved in, ISO (4):
Masp1, Colec11, Masp2, C3

Complexes and other annotated entities (7):
- Alternative pathway C3 convertase complex C3bBb: involved in, NAS PMID:27031863
- Alternative pathway fluid-phase C3 convertase complex C3(H2O)Bb: involved in, NAS PMID:27031863
- Alternative pathway pathogen cell-bound C3 convertase complex C3bBbP: involved in, NAS PMID:23901101
- Alternative pathway pathogen cell-bound C5 convertase complex C3bBbC3bP: involved in, NAS PMID:23901101
- Alternative pathway solid-phase C5 convertase complex C3bBbC3b: involved in, NAS PMID:27031863
- Classical and lectin pathway C3 convertase complex C4b2a-B: involved in, NAS PMID:19302245
- Classical and lectin pathway C5 convertase complex C4b2a3b-B: involved in, NAS PMID:12878586
